Set: 18378853-TableS1
Species: Homo sapiens
Database: Harmonizome dataset GeneSigDB Published Gene Signatures
Study: PMID:18378853
Link: http://genesigdb.org/genesigdb/signaturedetail.jsp?signatureId=18378853-TableS1
Set type: PubMedID
Association: gene-PubMedID associations by PubMedID of publication reporting gene signature
Measurement: association by data aggregation

Genes (126):
- VGLL4 (vestigial like family member 4)
- ITM2C (integral membrane protein 2C)
- CALHM6 (calcium homeostasis modulator family member 6)
- UMODL1 (uromodulin like 1)
- SDHA (succinate dehydrogenase complex flavoprotein subunit A)
- GRAP (GRB2 related adaptor protein)
- B4GALT6 (beta-1,4-galactosyltransferase 6)
- FAM168A (family with sequence similarity 168 member A)
- RAB11FIP3 (RAB11 family interacting protein 3)
- GNG7 (G protein subunit gamma 7)
- STAP1 (signal transducing adaptor family member 1)
- RBBP4 (RB binding protein 4, chromatin remodeling factor)
- HLA-DOA (major histocompatibility complex, class II, DO alpha)
- STRBP (spermatid perinuclear RNA binding protein)
- ITPR1 (inositol 1,4,5-trisphosphate receptor type 1)
- LEPROTL1 (leptin receptor overlapping transcript like 1)
- MRTFB (myocardin related transcription factor B)
- DEXI (Dexi homolog)
- DENND11 (DENN domain containing 11)
- ZNF710 (zinc finger protein 710)
- ALS2 (alsin Rho guanine nucleotide exchange factor ALS2)
- JUP (junction plakoglobin)
- PM20D2 (peptidase M20 domain containing 2)
- PHC3 (polyhomeotic homolog 3)
- HNRNPD (heterogeneous nuclear ribonucleoprotein D)
- TSLIG1 (tRNA splicing ligase complex subunit 1)
- GPR174 (G protein-coupled receptor 174)
- RNF114 (ring finger protein 114)
- HOMER2 (homer scaffold protein 2)
- C2CD2 (C2 calcium dependent domain containing 2)
- CD200 (CD200 molecule)
- CARINH (colitis associated IRF1 antisense regulator of intestinal homeostasis)
- KCNH8 (potassium voltage-gated channel subfamily H member 8)
- CRHBP (corticotropin releasing hormone binding protein)
- PROM1 (prominin 1)
- ORMDL3 (ORMDL sphingolipid biosynthesis regulator 3)
- NHLRC3 (NHL repeat containing 3)
- ITM2A (integral membrane protein 2A)
- CD7 (CD7 molecule)
- SPAG16 (sperm associated antigen 16)
- PAPOLA (poly(A) polymerase alpha)
- PRR5L (proline rich 5 like)
- RAD50 (RAD50 double strand break repair protein)
- RIF1 (replication timing regulatory factor 1)
- CEP43 (centrosomal protein 43)
- RBM15 (RNA binding motif protein 15)
- S100Z (S100 calcium binding protein Z)
- PLEKHA5 (pleckstrin homology domain containing A5)
- NAPB (NSF attachment protein beta)
- AGPAT5 (1-acylglycerol-3-phosphate O-acyltransferase 5)
- AMY1C (amylase alpha 1C)
- PLAGL1 (PLAG1 like zinc finger 1)
- FXYD5 (FXYD domain containing ion transport regulator 5)
- NCBP1 (nuclear cap binding protein subunit 1)
- UBE3C (ubiquitin protein ligase E3C)
- ZBED10P (zinc finger BED-type containing 10, pseudogene)
- TRAF5 (TNF receptor associated factor 5)
- GOLGA1 (golgin A1)
- SNORD60 (small nucleolar RNA, C/D box 60)
- RBM25 (RNA binding motif protein 25)
- SPARC (secreted protein acidic and cysteine rich)
- TAMM41 (TAM41 mitochondrial translocator assembly and maintenance homolog)
- CEP68 (centrosomal protein 68)
- MACIR (macrophage immunometabolism regulator)
- EVL (Enah/Vasp-like)
- TBC1D2B (TBC1 domain family member 2B)
- AKAP11 (A-kinase anchoring protein 11)
- TSC22D1 (TSC22 domain family member 1)
- CBX2 (chromobox 2)
- PLCB1 (phospholipase C beta 1)
- PSMB2 (proteasome 20S subunit beta 2)
- MDM4 (MDM4 regulator of p53)
- RNF125 (ring finger protein 125)
- EIF3H (eukaryotic translation initiation factor 3 subunit H)
- TMEM41B (transmembrane protein 41B)
- CHST12 (carbohydrate sulfotransferase 12)
- DIPK1B (divergent protein kinase domain 1B)
- SIPA1L3 (signal induced proliferation associated 1 like 3)
- CD34 (CD34 molecule)
- N4BP2L2 (NEDD4 binding protein 2 like 2)
- SORL1 (sortilin related receptor 1)
- STK38L (serine/threonine kinase 38 like)
- TSPAN13 (tetraspanin 13)
- ABCB1 (ATP binding cassette subfamily B member 1)
- ZNF550 (zinc finger protein 550)
- STN1 (STN1 subunit of CST complex)
- ITGA6 (integrin subunit alpha 6)
- UPF2 (UPF2 regulator of nonsense mediated mRNA decay)
- ITGA4 (integrin subunit alpha 4)
- RAVER2 (ribonucleoprotein, PTB binding 2)
- NPR3 (natriuretic peptide receptor 3)
- HEXA (hexosaminidase subunit alpha)
- MOV10 (Mov10 RNA helicase)
- CREBZF (CREB/ATF bZIP transcription factor)
- KLHL6 (kelch like family member 6)
- KIT (KIT proto-oncogene, receptor tyrosine kinase)
- CRYZL1 (crystallin zeta like 1)
- MAX (MYC associated transcriptional regulator X)
- WDR33 (WD repeat domain 33)
- FZD6 (frizzled class receptor 6)
- RPS15A (ribosomal protein S15a)
- LRRC70 (leucine rich repeat containing 70)
- MDN1 (midasin AAA ATPase 1)
- STARD9 (StAR related lipid transfer domain containing 9)
- CRYGD (crystallin gamma D)
- C1QTNF4 (C1q and TNF related 4)
- NACA (nascent polypeptide associated complex subunit alpha)
- CTSC (cathepsin C)
- EGFL7 (EGF like domain multiple 7)
- ZSCAN30 (zinc finger and SCAN domain containing 30)
- ASS1 (argininosuccinate synthase 1)
- BLZF1 (basic leucine zipper nuclear factor 1)
- CABLES1 (Cdk5 and Abl enzyme substrate 1)
- RTCA (RNA 3'-terminal phosphate cyclase)
- MN1 (MN1 proto-oncogene, transcriptional regulator)
- HGF (hepatocyte growth factor)
- OGA (O-GlcNAcase)
- EEF1AKMT2 (EEF1A lysine methyltransferase 2)
- SLA2 (Src like adaptor 2)
- ACY3 (aminoacylase 3)
- BAALC (BAALC binder of MAP3K1 and KLF4)
- PPP6R2 (protein phosphatase 6 regulatory subunit 2)
- KMT2A (lysine methyltransferase 2A)
- ELK4 (ETS transcription factor ELK4)
- CAMK2G (calcium/calmodulin dependent protein kinase II gamma)
- RAI1 (retinoic acid induced 1)
